Organism: Caenorhabditis elegans
Source: Gene Ontology annotations
Aspect: molecular function
Evidence codes: IEA electronic annotation

Genes annotated directly (2):
- F40F8.1: enables, IEA
- C29F7.3: enables, IEA

GO term: dCMP kinase activity
Catalysis of the reaction: ATP + dCMP = ADP + dCDP.
Identifier: GO:0036431
Synonyms: ATP:dCMP phosphotransferase activity
Parent terms: is a deoxynucleoside phosphate kinase activity, ATP as phosphate donor
